# adult somatic muscle cell of thorax

Organism: Drosophila melanogaster
Source: Alliance of Genome Resources curated wild-type expression

Any muscle cell (FBbt:00005074) that is part of some adult somatic muscle of thorax (FBbt:00058828).

Genes expressed here (6):
- nonA (no on or off transient A): (adult stage, immunohistochemistry) PMID:1740687
- dsx (doublesex): (adult stage, in situ reporter) PMID:24991959
- Mhc (Myosin heavy chain): (pharate adult stage P11, RNA in situ) PMID:2549511
- Act79B (Actin 79B): (pharate adult stage, in situ reporter) PMID:2499492; (pharate adult stage P15, in situ reporter) PMID:2499492; 15 more
- Act88F (Actin 88F): (adult stage, in situ reporter) PMID:9310328
- Mef2 (Myocyte enhancer factor 2): (adult stage, immunohistochemistry) PMID:22008792

Further genes annotated to more specific terms (96):
SERCA, sing, Zasp67, wupA, RyR, cpb, Cbp53E, Tm1, nrm, Coq2, dia, sns, htl, mbc, neur, unc-45, sals, Dgk, Cyt-b5-r, superdeath, Csp, Cyfip, tmod, bt, Ald1,
Bx, fru, Tpi, mbl, Zasp66, Scp1, fliI, qm, ewg, Vha16-1, Akt, nrv1, Oamb, up, DAAM, sd, fln, Opa1, Rbf, CG4239, ebd1, Vha68-1, Fas2, ap, Klp68D,
zormin, RhoGAP68F, Cf2, Octbeta2R, babo, Gdap1, vg, Actn, b, SCAR, Gpdh1, lbe, whd, Syt12, Atpalpha, Strn-Mlck, Tig, Pgk, GluRIIA, bib, TpnC41C, GstS1, sls, Mlc1, VAChT,
Lnk, blow, kirre, ste24a, bru1, salm, Sh, Syt1, TBPH, Gapdh1, Rbfox1, Itpr, betaTub60D, Zasp52, nerfin-1, Pak, Pglym78, dlg1, mib2, Obsc, TpnC4

Identifier: FBbt:00003305
Synonyms: skeletal muscle cell of thorax
Parent terms: is a adult somatic muscle cell; part of adult somatic muscle of thorax
Child terms with annotated genes: muscle cell of thoracic remotor muscle (1); muscle cell of rotator muscle (6); muscle cell of adductor muscle (6); somatic muscle cell of prothorax (8); somatic muscle cell of mesothorax (91); muscle cell of adult leg muscle (26)
